Organism: Homo sapiens
Source: Rat Genome Database disease ontology annotations
Evidence codes: IAGP association of genotype and phenotype

Genes annotated directly (1):
- SLC25A4 (solute carrier family 25 member 4): IAGP from ClinVar; IAGP from OMIM; IAGP from ClinVar PMID:25741868

Disease: mitochondrial DNA depletion syndrome 12a
A mitochondrial DNA depletion syndrome that is characterized by severe hypotonia due to mitochondrial dysfunction apparent at birth and has material basis in autosomal dominant inheritance of heterozygous mutation in the solute carrier family 25 member 4 gene on chromosome 4q35.
Identifier: DOID:0080130
Synonyms: autosomal dominant mitochondrial DNA depletion syndrome-12A; mitochondrial DNA depletion syndrome 12 (cardiomyopathic type); mitochondrial DNA depletion syndrome 12A (cardiomyopathic type) AD; mitochondrial DNA depletion syndrome 12A (cardiomyopathic type), autosomal dominant; MTDPS12A
Parent terms: is a cardiomyopathy; is a autosomal dominant disease; is a mitochondrial DNA depletion syndrome; is a mitochondrial myopathy
